# CXCR3 chemokine receptor binding

Organism: Homo sapiens
Source: Gene Ontology annotations
Aspect: molecular function
Evidence codes: IDA direct assay; IPI physical interaction

Binding to a CXCR3 chemokine receptor.

Genes annotated directly (5):
- CXCL11 (C-X-C motif chemokine ligand 11): enables, IDA PMID:12782716
- CXCL9 (C-X-C motif chemokine ligand 9): enables, IDA PMID:12782716
- CXCL10 (C-X-C motif chemokine ligand 10): enables, IDA PMID:12782716
- CXCL13 (C-X-C motif chemokine ligand 13): enables, IPI with CXCR3 PMID:11554781
- PF4 (platelet factor 4): enables, IDA PMID:12782716

Identifier: GO:0048248
Parent terms: is a CXCR chemokine receptor binding
